innate thermotolerance: decreased (part 4 of 4)
Saccharomyces cerevisiae S288C, Saccharomyces Genome Database phenotype annotations

The natural or innate ability of a cell to survive a period of exposure to an acute heat shock without pretreatment.

Genes whose perturbation gives this phenotype, continued:
- YPR195C: null, systematic mutation set, heat shock (50°C), acquired thermotolerance is unaffected PMID:24167267
- SPO1: null, homozygous diploid, systematic mutation set, exponential phase | heat shock (50°C), sensitivity scale of -1 (least) to -4 (most) sensitive: -2 PMID:24142923
- KCC4 (serine/threonine protein kinase): null, systematic mutation set, heat shock (50°C), acquired thermotolerance is unaffected PMID:24167267
- MED1: null, homozygous diploid, systematic mutation set, exponential phase | heat shock (50°C), sensitivity scale of -1 (least) to -4 (most) sensitive: -2 PMID:24142923
- MRX1: null, homozygous diploid, systematic mutation set, exponential phase | heat shock (50°C), sensitivity scale of -1 (least) to -4 (most) sensitive: -2 PMID:24142923; null, homozygous diploid, systematic mutation set, stationary phase | heat shock (50°C), sensitivity scale of -1 (least) to -4 (most) sensitive: -2 PMID:24142923
- ADE8: null, homozygous diploid, systematic mutation set, exponential phase | heat shock (50°C), sensitivity scale of -1 (least) to -4 (most) sensitive: -1 PMID:24142923
- EGD1 (Egd1p): null, homozygous diploid, systematic mutation set, stationary phase | heat shock (50°C), sensitivity scale of -1 (least) to -4 (most) sensitive: -2 PMID:24142923
- HSP104: null, homozygous diploid, systematic mutation set, exponential phase | heat shock (50°C), sensitivity scale of -1 (least) to -4 (most) sensitive: -3 PMID:24142923; null, homozygous diploid, systematic mutation set, stationary phase | heat shock (50°C), sensitivity scale of -1 (least) to -4 (most) sensitive: -3 PMID:24142923; null, systematic mutation set, heat shock (50°C), acquired thermotolerance is also reduced PMID:24167267
- TOP3: null, homozygous diploid, systematic mutation set, exponential phase | heat shock (50°C), sensitivity scale of -1 (least) to -4 (most) sensitive: -2 PMID:24142923
- ALG9: null, homozygous diploid, systematic mutation set, exponential phase | heat shock (50°C), sensitivity scale of -1 (least) to -4 (most) sensitive: -1 PMID:24142923
- PEX22: null, homozygous diploid, systematic mutation set, exponential phase | heat shock (50°C), sensitivity scale of -1 (least) to -4 (most) sensitive: -1 PMID:24142923
- NUP60: null, homozygous diploid, systematic mutation set, exponential phase | heat shock (50°C), sensitivity scale of -1 (least) to -4 (most) sensitive: -1 PMID:24142923
- CBP3: null, homozygous diploid, systematic mutation set, exponential phase | heat shock (50°C), sensitivity scale of -1 (least) to -4 (most) sensitive: -1 PMID:24142923; null, homozygous diploid, systematic mutation set, stationary phase | heat shock (50°C), sensitivity scale of -1 (least) to -4 (most) sensitive: -3 PMID:24142923
- SWD1: null, homozygous diploid, systematic mutation set, exponential phase | heat shock (50°C), sensitivity scale of -1 (least) to -4 (most) sensitive: -1 PMID:24142923; null, homozygous diploid, systematic mutation set, stationary phase | heat shock (50°C), sensitivity scale of -1 (least) to -4 (most) sensitive: -1 PMID:24142923
- ADA2: null, homozygous diploid, systematic mutation set, exponential phase | heat shock (50°C), sensitivity scale of -1 (least) to -4 (most) sensitive: -3 PMID:24142923
- PNO1 (Pno1p): null, heterozygous diploid, systematic mutation set, stationary phase | heat shock (50°C), sensitivity scale of -1 (least) to -4 (most) sensitive: -4 PMID:24142923
- SSN3: null, homozygous diploid, systematic mutation set, exponential phase | heat shock (50°C), sensitivity scale of -1 (least) to -4 (most) sensitive: -4 PMID:24142923
- VID28: null, homozygous diploid, systematic mutation set, exponential phase | heat shock (50°C), sensitivity scale of -1 (least) to -4 (most) sensitive: -2 PMID:24142923; null, homozygous diploid, systematic mutation set, stationary phase | heat shock (50°C), sensitivity scale of -1 (least) to -4 (most) sensitive: -2 PMID:24142923
- MRP20: null, homozygous diploid, systematic mutation set, exponential phase | heat shock (50°C), sensitivity scale of -1 (least) to -4 (most) sensitive: -2 PMID:24142923; null, homozygous diploid, systematic mutation set, stationary phase | heat shock (50°C), sensitivity scale of -1 (least) to -4 (most) sensitive: -3 PMID:24142923
- TMA22 (Tma22p): null, homozygous diploid, systematic mutation set, exponential phase | heat shock (50°C), sensitivity scale of -1 (least) to -4 (most) sensitive: -1 PMID:24142923
- SNN1: null, homozygous diploid, systematic mutation set, stationary phase | heat shock (50°C), sensitivity scale of -1 (least) to -4 (most) sensitive: -1 PMID:24142923
- YOR097C: null, homozygous diploid, systematic mutation set, exponential phase | heat shock (50°C), sensitivity scale of -1 (least) to -4 (most) sensitive: -2 PMID:24142923
- SRB4: null, heterozygous diploid, systematic mutation set, exponential phase | heat shock (50°C), sensitivity scale of -1 (least) to -4 (most) sensitive: -1 PMID:24142923
- YTA12: null, homozygous diploid, systematic mutation set, stationary phase | heat shock (50°C), sensitivity scale of -1 (least) to -4 (most) sensitive: -3 PMID:24142923
- NSL1: null, heterozygous diploid, systematic mutation set, exponential phase | heat shock (50°C), sensitivity scale of -1 (least) to -4 (most) sensitive: -2 PMID:24142923
- PML39: null, systematic mutation set, heat shock (50°C), acquired thermotolerance is unaffected PMID:24167267
- RPL6A: null, homozygous diploid, systematic mutation set, exponential phase | heat shock (50°C), sensitivity scale of -1 (least) to -4 (most) sensitive: -3 PMID:24142923; null, homozygous diploid, systematic mutation set, stationary phase | heat shock (50°C), sensitivity scale of -1 (least) to -4 (most) sensitive: -2 PMID:24142923
- KRE1: null, homozygous diploid, systematic mutation set, exponential phase | heat shock (50°C), sensitivity scale of -1 (least) to -4 (most) sensitive: -2 PMID:24142923
- SRN2: null, homozygous diploid, systematic mutation set, exponential phase | heat shock (50°C), sensitivity scale of -1 (least) to -4 (most) sensitive: -1 PMID:24142923
- NTH1: null, classical genetics, heat shock (50°C) PMID:7730323; null, classical genetics, elevated temperature (53°C) | heat shock, 53 °C, 7 hr PMID:12049748
- TDA2: null, classical genetics, heat shock (50°C) PMID:18629174
- YDR114C: null, homozygous diploid, systematic mutation set, stationary phase | heat shock (50°C), sensitivity scale of -1 (least) to -4 (most) sensitive: -2 PMID:24142923
- FIS1: null, homozygous diploid, systematic mutation set, exponential phase | heat shock (50°C), sensitivity scale of -1 (least) to -4 (most) sensitive: -1 PMID:24142923; null, homozygous diploid, systematic mutation set, stationary phase | heat shock (50°C), sensitivity scale of -1 (least) to -4 (most) sensitive: -2 PMID:24142923
- CTF4: null, homozygous diploid, systematic mutation set, exponential phase | heat shock (50°C), sensitivity scale of -1 (least) to -4 (most) sensitive: -1 PMID:24142923
- BXI1: null, classical genetics, heat shock (50°C), same phenotype is observed in the Sigma1278b strain background PMID:21673967
- HEL1: null, systematic mutation set, heat shock (50°C), acquired thermotolerance is also reduced PMID:24167267
- COX6: null, homozygous diploid, systematic mutation set, exponential phase | heat shock (50°C), sensitivity scale of -1 (least) to -4 (most) sensitive: -2 PMID:24142923; null, homozygous diploid, systematic mutation set, stationary phase | heat shock (50°C), sensitivity scale of -1 (least) to -4 (most) sensitive: -2 PMID:24142923
- KAP120: null, homozygous diploid, systematic mutation set, exponential phase | heat shock (50°C), sensitivity scale of -1 (least) to -4 (most) sensitive: -2 PMID:24142923
- DAT1: null, homozygous diploid, systematic mutation set, stationary phase | heat shock (50°C), sensitivity scale of -1 (least) to -4 (most) sensitive: -1 PMID:24142923
- BCS1: null, homozygous diploid, systematic mutation set, stationary phase | heat shock (50°C), sensitivity scale of -1 (least) to -4 (most) sensitive: -3 PMID:24142923
- YOR024W: null, homozygous diploid, systematic mutation set, exponential phase | heat shock (50°C), sensitivity scale of -1 (least) to -4 (most) sensitive: -3 PMID:24142923; null, homozygous diploid, systematic mutation set, stationary phase | heat shock (50°C), sensitivity scale of -1 (least) to -4 (most) sensitive: -3 PMID:24142923
- GLC8: null, homozygous diploid, systematic mutation set, stationary phase | heat shock (50°C), sensitivity scale of -1 (least) to -4 (most) sensitive: -2 PMID:24142923
- TRF5: null, homozygous diploid, systematic mutation set, exponential phase | heat shock (50°C), sensitivity scale of -1 (least) to -4 (most) sensitive: -2 PMID:24142923
- POP5 (RNA-binding protein POP5): null, homozygous diploid, systematic mutation set, exponential phase | heat shock (50°C), sensitivity scale of -1 (least) to -4 (most) sensitive: -2 PMID:24142923
- PBS2: null, homozygous diploid, systematic mutation set, exponential phase | heat shock (50°C), sensitivity scale of -1 (least) to -4 (most) sensitive: -1 PMID:24142923
- ATG36 (Atg36p): null, homozygous diploid, systematic mutation set, stationary phase | heat shock (50°C), sensitivity scale of -1 (least) to -4 (most) sensitive: -1 PMID:24142923
- CTT1: null, classical genetics, heat shock (50°C) PMID:17387467
- RAI1: null, homozygous diploid, systematic mutation set, exponential phase | heat shock (50°C), sensitivity scale of -1 (least) to -4 (most) sensitive: -1 PMID:24142923
- ENV11: null, homozygous diploid, systematic mutation set, stationary phase | heat shock (50°C), sensitivity scale of -1 (least) to -4 (most) sensitive: -3 PMID:24142923
- DAL1: null, systematic mutation set, heat shock (50°C), acquired thermotolerance is unaffected PMID:24167267
- AIM36: null, homozygous diploid, systematic mutation set, exponential phase | heat shock (50°C), sensitivity scale of -1 (least) to -4 (most) sensitive: -1 PMID:24142923
- ATG17 (protein kinase regulatory subunit ATG17): null, homozygous diploid, systematic mutation set, exponential phase | heat shock (50°C), sensitivity scale of -1 (least) to -4 (most) sensitive: -2 PMID:24142923
- RPL35A: null, homozygous diploid, systematic mutation set, exponential phase | heat shock (50°C), sensitivity scale of -1 (least) to -4 (most) sensitive: -1 PMID:24142923
- KCS1: null, homozygous diploid, systematic mutation set, exponential phase | heat shock (50°C), sensitivity scale of -1 (least) to -4 (most) sensitive: -3 PMID:24142923; null, systematic mutation set, heat shock (50°C), acquired thermotolerance is unaffected PMID:24167267
- MRPL11: null, homozygous diploid, systematic mutation set, stationary phase | heat shock (50°C), sensitivity scale of -1 (least) to -4 (most) sensitive: -3 PMID:24142923
- MSK1: null, homozygous diploid, systematic mutation set, stationary phase | heat shock (50°C), sensitivity scale of -1 (least) to -4 (most) sensitive: -3 PMID:24142923
- IWR1: null, homozygous diploid, systematic mutation set, exponential phase | heat shock (50°C), sensitivity scale of -1 (least) to -4 (most) sensitive: -3 PMID:24142923
- MRP17 (mitochondrial 37S ribosomal protein bS6m MRP17): null, homozygous diploid, systematic mutation set, stationary phase | heat shock (50°C), sensitivity scale of -1 (least) to -4 (most) sensitive: -2 PMID:24142923
- MOG1: null, homozygous diploid, systematic mutation set, stationary phase | heat shock (50°C), sensitivity scale of -1 (least) to -4 (most) sensitive: -3 PMID:24142923
- YFL032W: null, homozygous diploid, systematic mutation set, exponential phase | heat shock (50°C), sensitivity scale of -1 (least) to -4 (most) sensitive: -2 PMID:24142923; null, homozygous diploid, systematic mutation set, stationary phase | heat shock (50°C), sensitivity scale of -1 (least) to -4 (most) sensitive: -2 PMID:24142923
- CLB2: null, homozygous diploid, systematic mutation set, exponential phase | heat shock (50°C), sensitivity scale of -1 (least) to -4 (most) sensitive: -1 PMID:24142923
- YDR269C: null, systematic mutation set, heat shock (50°C), acquired thermotolerance is unaffected PMID:24167267
- YCL022C: null, systematic mutation set, heat shock (50°C), acquired thermotolerance is unaffected PMID:24167267
- YEL010W: null, systematic mutation set, heat shock (50°C), acquired thermotolerance is unaffected PMID:24167267
- DOM34: null, homozygous diploid, systematic mutation set, stationary phase | heat shock (50°C), sensitivity scale of -1 (least) to -4 (most) sensitive: -1 PMID:24142923
- DIT2: unspecified, classical genetics, heat shock (55.5°C), decreased survival of mutant spores relative to wildtype PMID:2249774
- MSN1: null, homozygous diploid, systematic mutation set, exponential phase | heat shock (50°C), sensitivity scale of -1 (least) to -4 (most) sensitive: -1 PMID:24142923
- GEM1: null, homozygous diploid, systematic mutation set, exponential phase | heat shock (50°C), sensitivity scale of -1 (least) to -4 (most) sensitive: -1 PMID:24142923; null, homozygous diploid, systematic mutation set, stationary phase | heat shock (50°C), sensitivity scale of -1 (least) to -4 (most) sensitive: -3 PMID:24142923
- RPB3 (DNA-directed RNA polymerase II core subunit RPB3): null, heterozygous diploid, systematic mutation set, exponential phase | heat shock (50°C), sensitivity scale of -1 (least) to -4 (most) sensitive: -3 PMID:24142923; null, heterozygous diploid, systematic mutation set, stationary phase | heat shock (50°C), sensitivity scale of -1 (least) to -4 (most) sensitive: -4 PMID:24142923
- RPS15: null, heterozygous diploid, systematic mutation set, exponential phase | heat shock (50°C), sensitivity scale of -1 (least) to -4 (most) sensitive: -2 PMID:24142923
- NTH2: null, classical genetics, heat shock (50°C) PMID:7730323
- BUR2: null, homozygous diploid, systematic mutation set, exponential phase | heat shock (50°C), sensitivity scale of -1 (least) to -4 (most) sensitive: -4 PMID:24142923
- ATP1: null, homozygous diploid, systematic mutation set, stationary phase | heat shock (50°C), sensitivity scale of -1 (least) to -4 (most) sensitive: -3 PMID:24142923
- ATP22 (Atp22p): null, homozygous diploid, systematic mutation set, stationary phase | heat shock (50°C), sensitivity scale of -1 (least) to -4 (most) sensitive: -3 PMID:24142923
- GPP1: null, classical genetics, heat shock (55°C) PMID:19424415
- COX17: null, homozygous diploid, systematic mutation set, exponential phase | heat shock (50°C), sensitivity scale of -1 (least) to -4 (most) sensitive: -2 PMID:24142923
- SPC72: null, homozygous diploid, systematic mutation set, exponential phase | heat shock (50°C), sensitivity scale of -1 (least) to -4 (most) sensitive: -4 PMID:24142923
- APQ13: null, homozygous diploid, systematic mutation set, exponential phase | heat shock (50°C), sensitivity scale of -1 (least) to -4 (most) sensitive: -2 PMID:24142923
- ALG3: null, homozygous diploid, systematic mutation set, exponential phase | heat shock (50°C), sensitivity scale of -1 (least) to -4 (most) sensitive: -2 PMID:24142923
- NAM2: null, homozygous diploid, systematic mutation set, stationary phase | heat shock (50°C), sensitivity scale of -1 (least) to -4 (most) sensitive: -2 PMID:24142923
- ADE57: null, homozygous diploid, systematic mutation set, exponential phase | heat shock (50°C), sensitivity scale of -1 (least) to -4 (most) sensitive: -2 PMID:24142923; null, homozygous diploid, systematic mutation set, stationary phase | heat shock (50°C), sensitivity scale of -1 (least) to -4 (most) sensitive: -1 PMID:24142923
- ZUO1: null, homozygous diploid, systematic mutation set, exponential phase | heat shock (50°C), sensitivity scale of -1 (least) to -4 (most) sensitive: -2 PMID:24142923
- YML012C-A: null, homozygous diploid, systematic mutation set, exponential phase | heat shock (50°C), sensitivity scale of -1 (least) to -4 (most) sensitive: -1 PMID:24142923; null, homozygous diploid, systematic mutation set, stationary phase | heat shock (50°C), sensitivity scale of -1 (least) to -4 (most) sensitive: -2 PMID:24142923
- CHC1 (clathrin heavy chain): null, homozygous diploid, systematic mutation set, exponential phase | heat shock (50°C), sensitivity scale of -1 (least) to -4 (most) sensitive: -2 PMID:24142923
- MSH1: null, homozygous diploid, systematic mutation set, exponential phase | heat shock (50°C), sensitivity scale of -1 (least) to -4 (most) sensitive: -2 PMID:24142923
- TVS1 (Tvs1p): null, homozygous diploid, systematic mutation set, exponential phase | heat shock (50°C), sensitivity scale of -1 (least) to -4 (most) sensitive: -1 PMID:24142923
- DBP7: null, homozygous diploid, systematic mutation set, exponential phase | heat shock (50°C), sensitivity scale of -1 (least) to -4 (most) sensitive: -3 PMID:24142923
- RSM19: null, homozygous diploid, systematic mutation set, stationary phase | heat shock (50°C), sensitivity scale of -1 (least) to -4 (most) sensitive: -3 PMID:24142923
- RRG8: null, homozygous diploid, systematic mutation set, exponential phase | heat shock (50°C), sensitivity scale of -1 (least) to -4 (most) sensitive: -1 PMID:24142923
- RTT107: null, homozygous diploid, systematic mutation set, exponential phase | heat shock (50°C), sensitivity scale of -1 (least) to -4 (most) sensitive: -1 PMID:24142923
- HCM1: null, classical genetics, heat shock (46°C), decreased viability 48 hr after a 15-min heat shock PMID:24835838
- CAR2: null, homozygous diploid, systematic mutation set, exponential phase | heat shock (50°C), sensitivity scale of -1 (least) to -4 (most) sensitive: -1 PMID:24142923
- COQ4 (ubiquinone biosynthesis protein COQ4): null, homozygous diploid, systematic mutation set, exponential phase | heat shock (50°C), sensitivity scale of -1 (least) to -4 (most) sensitive: -3 PMID:24142923; null, homozygous diploid, systematic mutation set, stationary phase | heat shock (50°C), sensitivity scale of -1 (least) to -4 (most) sensitive: -3 PMID:24142923
- CWH43 (Cwh43p): null, homozygous diploid, systematic mutation set, exponential phase | heat shock (50°C), sensitivity scale of -1 (least) to -4 (most) sensitive: -1 PMID:24142923; null, homozygous diploid, systematic mutation set, stationary phase | heat shock (50°C), sensitivity scale of -1 (least) to -4 (most) sensitive: -1 PMID:24142923
- KDX1: null, homozygous diploid, systematic mutation set, stationary phase | heat shock (50°C), sensitivity scale of -1 (least) to -4 (most) sensitive: -3 PMID:24142923
- RPL6B: null, classical genetics, heat shock (55°C) PMID:23167605
- IMP2: null, homozygous diploid, systematic mutation set, exponential phase | heat shock (50°C), sensitivity scale of -1 (least) to -4 (most) sensitive: -1 PMID:24142923; null, homozygous diploid, systematic mutation set, stationary phase | heat shock (50°C), sensitivity scale of -1 (least) to -4 (most) sensitive: -3 PMID:24142923
- STB4: null, homozygous diploid, systematic mutation set, exponential phase | heat shock (50°C), sensitivity scale of -1 (least) to -4 (most) sensitive: -2 PMID:24142923
- RPO26: null, heterozygous diploid, systematic mutation set, exponential phase | heat shock (50°C), sensitivity scale of -1 (least) to -4 (most) sensitive: -2 PMID:24142923
- MGA2: null, classical genetics, cold shock (10°C), decline in recoverability from a 15 hour cold shock PMID:32077151
- DHH1: null, homozygous diploid, systematic mutation set, stationary phase | heat shock (50°C), sensitivity scale of -1 (least) to -4 (most) sensitive: -1 PMID:24142923
- YAP5: null, homozygous diploid, systematic mutation set, exponential phase | heat shock (50°C), sensitivity scale of -1 (least) to -4 (most) sensitive: -2 PMID:24142923
- GAS1 (1,3-beta-glucanosyltransferase GAS1): null, homozygous diploid, systematic mutation set, exponential phase | heat shock (50°C), sensitivity scale of -1 (least) to -4 (most) sensitive: -2 PMID:24142923; null, homozygous diploid, systematic mutation set, stationary phase | heat shock (50°C), sensitivity scale of -1 (least) to -4 (most) sensitive: -2 PMID:24142923
- RPB7: null, heterozygous diploid, systematic mutation set, exponential phase | heat shock (50°C), sensitivity scale of -1 (least) to -4 (most) sensitive: -2 PMID:24142923
- EOS1: null, homozygous diploid, systematic mutation set, exponential phase | heat shock (50°C), sensitivity scale of -1 (least) to -4 (most) sensitive: -3 PMID:24142923; null, homozygous diploid, systematic mutation set, stationary phase | heat shock (50°C), sensitivity scale of -1 (least) to -4 (most) sensitive: -3 PMID:24142923
- RSM28: null, homozygous diploid, systematic mutation set, stationary phase | heat shock (50°C), sensitivity scale of -1 (least) to -4 (most) sensitive: -2 PMID:24142923
- YOL153C: null, systematic mutation set, heat shock (50°C), acquired thermotolerance is unaffected PMID:24167267
- GIS4: null, homozygous diploid, systematic mutation set, exponential phase | heat shock (50°C), sensitivity scale of -1 (least) to -4 (most) sensitive: -2 PMID:24142923
- YIH1 (Yih1p): null, classical genetics, heat shock (50°C) PMID:18629174
- VTC1: null, homozygous diploid, systematic mutation set, exponential phase | heat shock (50°C), sensitivity scale of -1 (least) to -4 (most) sensitive: -1 PMID:24142923; null, systematic mutation set, heat shock (50°C), acquired thermotolerance is unaffected PMID:24167267
- MUD2: null, homozygous diploid, systematic mutation set, exponential phase | heat shock (50°C), sensitivity scale of -1 (least) to -4 (most) sensitive: -1 PMID:24142923
- SAP4: null, systematic mutation set, heat shock (50°C), acquired thermotolerance is unaffected PMID:24167267
- SCP160: null, homozygous diploid, systematic mutation set, exponential phase | heat shock (50°C), sensitivity scale of -1 (least) to -4 (most) sensitive: -1 PMID:24142923
- RIM1: null, classical genetics, heat shock (55°C) PMID:23167605; null, homozygous diploid, systematic mutation set, stationary phase | heat shock (50°C), sensitivity scale of -1 (least) to -4 (most) sensitive: -3 PMID:24142923
- OCA2: null, systematic mutation set, heat shock (50°C), acquired thermotolerance is unaffected PMID:24167267
- YLR169W: null, classical genetics, heat shock (50°C) PMID:18629174
- PFK1: null, systematic mutation set, heat shock (50°C), acquired thermotolerance is also reduced PMID:24167267
- FKH1: null, homozygous diploid, systematic mutation set, stationary phase | heat shock (50°C), sensitivity scale of -1 (least) to -4 (most) sensitive: -1 PMID:24142923
- VID24: null, homozygous diploid, systematic mutation set, exponential phase | heat shock (50°C), sensitivity scale of -1 (least) to -4 (most) sensitive: -1 PMID:24142923
- VMA21: null, homozygous diploid, systematic mutation set, exponential phase | heat shock (50°C), sensitivity scale of -1 (least) to -4 (most) sensitive: -1 PMID:24142923; null, homozygous diploid, systematic mutation set, stationary phase | heat shock (50°C), sensitivity scale of -1 (least) to -4 (most) sensitive: -1 PMID:24142923
- OPI3: null, homozygous diploid, systematic mutation set, exponential phase | heat shock (50°C), sensitivity scale of -1 (least) to -4 (most) sensitive: -4 PMID:24142923
- FUS1: null, homozygous diploid, systematic mutation set, exponential phase | heat shock (50°C), sensitivity scale of -1 (least) to -4 (most) sensitive: -2 PMID:24142923
- SPT8: null, homozygous diploid, systematic mutation set, exponential phase | heat shock (50°C), sensitivity scale of -1 (least) to -4 (most) sensitive: -1 PMID:24142923
- REI1 (Rei1p): null, homozygous diploid, systematic mutation set, exponential phase | heat shock (50°C), sensitivity scale of -1 (least) to -4 (most) sensitive: -2 PMID:24142923
- YNL324W: null, homozygous diploid, systematic mutation set, exponential phase | heat shock (50°C), sensitivity scale of -1 (least) to -4 (most) sensitive: -1 PMID:24142923
- CCT7: null, heterozygous diploid, systematic mutation set, stationary phase | heat shock (50°C), sensitivity scale of -1 (least) to -4 (most) sensitive: -3 PMID:24142923
- ECM33 (Ecm33p): null, homozygous diploid, systematic mutation set, exponential phase | heat shock (50°C), sensitivity scale of -1 (least) to -4 (most) sensitive: -3 PMID:24142923; null, homozygous diploid, systematic mutation set, stationary phase | heat shock (50°C), sensitivity scale of -1 (least) to -4 (most) sensitive: -3 PMID:24142923
- UGA2: null, homozygous diploid, systematic mutation set, stationary phase | heat shock (50°C), sensitivity scale of -1 (least) to -4 (most) sensitive: -2 PMID:24142923
- RPT2: null, homozygous diploid, systematic mutation set, stationary phase | heat shock (50°C), sensitivity scale of -1 (least) to -4 (most) sensitive: -3 PMID:24142923
- EMI1 (Emi1p): null, homozygous diploid, systematic mutation set, exponential phase | heat shock (50°C), sensitivity scale of -1 (least) to -4 (most) sensitive: -1 PMID:24142923
- MKS1: null, homozygous diploid, systematic mutation set, exponential phase | heat shock (50°C), sensitivity scale of -1 (least) to -4 (most) sensitive: -1 PMID:24142923
- RBS1 (Rbs1p): null, homozygous diploid, systematic mutation set, exponential phase | heat shock (50°C), sensitivity scale of -1 (least) to -4 (most) sensitive: -1 PMID:24142923
- MSC6: null, homozygous diploid, systematic mutation set, exponential phase | heat shock (50°C), sensitivity scale of -1 (least) to -4 (most) sensitive: -1 PMID:24142923
- JNM1: null, homozygous diploid, systematic mutation set, stationary phase | heat shock (50°C), sensitivity scale of -1 (least) to -4 (most) sensitive: -2 PMID:24142923
- NUP116: null, homozygous diploid, systematic mutation set, exponential phase | heat shock (50°C), sensitivity scale of -1 (least) to -4 (most) sensitive: -2 PMID:24142923; null, homozygous diploid, systematic mutation set, stationary phase | heat shock (50°C), sensitivity scale of -1 (least) to -4 (most) sensitive: -3 PMID:24142923
- YLR374C: null, homozygous diploid, systematic mutation set, exponential phase | heat shock (50°C), sensitivity scale of -1 (least) to -4 (most) sensitive: -2 PMID:24142923; null, homozygous diploid, systematic mutation set, stationary phase | heat shock (50°C), sensitivity scale of -1 (least) to -4 (most) sensitive: -1 PMID:24142923
- GPX1: null, classical genetics, heat shock (50°C) PMID:17387467
- YPR136C: null, homozygous diploid, systematic mutation set, exponential phase | heat shock (50°C), sensitivity scale of -1 (least) to -4 (most) sensitive: -2 PMID:24142923; null, homozygous diploid, systematic mutation set, stationary phase | heat shock (50°C), sensitivity scale of -1 (least) to -4 (most) sensitive: -1 PMID:24142923
- UTP13: null, homozygous diploid, systematic mutation set, exponential phase | heat shock (50°C), sensitivity scale of -1 (least) to -4 (most) sensitive: -1 PMID:24142923
- RPL13B: null, homozygous diploid, systematic mutation set, exponential phase | heat shock (50°C), sensitivity scale of -1 (least) to -4 (most) sensitive: -3 PMID:24142923
- SPG5: null, homozygous diploid, systematic mutation set, exponential phase | heat shock (50°C), sensitivity scale of -1 (least) to -4 (most) sensitive: -2 PMID:24142923
- RPL8A: null, homozygous diploid, systematic mutation set, exponential phase | heat shock (50°C), sensitivity scale of -1 (least) to -4 (most) sensitive: -1 PMID:24142923
- ELP2: null, homozygous diploid, systematic mutation set, exponential phase | heat shock (50°C), sensitivity scale of -1 (least) to -4 (most) sensitive: -1 PMID:24142923
- XRS2: null, homozygous diploid, systematic mutation set, exponential phase | heat shock (50°C), sensitivity scale of -1 (least) to -4 (most) sensitive: -2 PMID:24142923
- MRPS12: null, homozygous diploid, systematic mutation set, stationary phase | heat shock (50°C), sensitivity scale of -1 (least) to -4 (most) sensitive: -2 PMID:24142923
